# growth auxotrophic for tyrosine

Organism: Schizosaccharomyces pombe
Source: PomBase single-locus phenotype annotations

Auxotrophy in which a cell is unable to synthesize tyrosine, and therefore requires tyrosine in the medium for vegetative cell growth.

Genes whose perturbation gives this phenotype (1):
- tyr1 (NADP-dependent prephenate dehydrogenase Tyr1): tyr1- (unknown, Not assayed or wild type, cell growth assay) PMID:17248775

Identifier: FYPO:0005876
Synonyms: growth auxotrophic for tyrosine during vegetative growth; tyrosine auxotrophy
Parent terms: is a auxotrophy
